RSV-host interactions
Homo sapiens, Harmonizome dataset Reactome Pathways 2024

Link: https://reactome.org/PathwayBrowser/#/R-HSA-9833110
Set type: pathway
Association: protein-pathway associations from curated pathways
Measurement: association by literature curation

Genes (98):
AGRN, ARIH1, BCAP31, BECN1, CCNC, CD14, CD209, CDK19, CDK8, CLEC4M, CREBBP, CUL5, CX3CR1, EIF2AK2, ELOB, ELOC, EP300, GPC1, GPC2, GPC3, GPC4, GPC5, GPC6, H2BC15, HERC5,
HSPG2, IFIH1, IFNA1, IFNA10, IFNA14, IFNA16, IFNA17, IFNA2, IFNA21, IFNA4, IFNA5, IFNA6, IFNA7, IFNA8, IFNAR1, IFNAR2, IFNB1, IRF3, ISG15, JAK1, LY96, MAP1B, MAVS, MED1, MED10,
MED11, MED12, MED13, MED13L, MED14, MED15, MED16, MED17, MED18, MED19, MED20, MED21, MED22, MED23, MED24, MED25, MED26, MED27, MED28, MED29, MED30, MED31, MED4, MED6, MED7,
MED8, MED9, OAS2, OCA2, RBX1, RIGI, RPS27A, SDC1, SDC2, SDC3, SDC4, STAT2, TLR2, TLR3, TLR4, TLR6, TLR7, TRIM25, TYK2, UBA52, UBB, UBC, UBE2L6
